GO term: positive regulation of blood microparticle formation
Species: Rattus norvegicus
Database: Gene Ontology annotations
Description: Any process that activates or increases the frequency, rate or extent of blood microparticle formation.
Identifier: GO:2000334
Synonyms: positive regulation of microparticle generation; positive regulation of microparticle release
Parent terms: is a positive regulation of developmental process; is a positive regulation of cellular component organization; is a regulation of blood microparticle formation
Regulates: positively regulates blood microparticle formation
Aspect: biological process
Evidence codes: IEA electronic annotation; ISO sequence orthology

Genes annotated directly (4):
- Cd36 (CD36 molecule): involved in, ISO
- LOC134486712 (platelet glycoprotein 4-like): involved in, ISO
- Tnf (tumor necrosis factor): involved in, IEA; ISO
- Cd36l1 (CD36 molecule like 1): involved in, ISO
